# saudi

Organism: Homo sapiens
Source: Harmonizome dataset GeneRIF Biological Term Annotations
Set type: biological term
Association: gene-biological term associations from literature-supported statements describing functions of genes
Measurement: association by literature curation

Genes (94):
ABCB1, ABCC8, ACADM, ACE, ADAM33, ADIPOQ, ADRB2, AGT, APOE, ATP1A2, BBS4, BRAF, C5, C5AR2, CAT, CBS, CDKN1A, CLN6, COL4A4, COMT, CRYGD, CYP1A1, CYP1B1, CYP2J2, ECEL1,
EGFR, ERBB2, ERLIN2, F12, F2, F5, FABP2, FASN, FCGR2A, G6PD, GABPA, GIPC3, GJB2, GSTM1, GSTP1, GSTT1, HLA-C, HLA-DQB1, HLA-DRB1, HMGCL, HP, IFNG, IL10, IL17A, IL17F,
IL6, ILDR1, IVD, KIF21A, KRAS, LCT, LEP, LOXL1, LPL, LTA, MAOA, MCOLN1, MDM2, MFRP, MFSD8, MMP2, MTHFR, NOS3, NQO1, PARP1, PIK3CA, PON1, PRG4, PRSS56, PTH,
RAD52, RASSF1, RET, SELE, SERPINA1, SIGMAR1, SLC22A5, SLC4A11, SLC6A3, STAT6, TLR2, TLR4, TNF, TP53, TWNK, TYR, USH1G, VDR, XRCC5
